GO term: negative regulation of neuron differentiation
Species: Drosophila melanogaster
Database: Gene Ontology annotations
Description: Any process that stops, prevents, or reduces the frequency, rate or extent of neuron differentiation.
Identifier: GO:0045665
Synonyms: down regulation of neuron differentiation; down-regulation of neuron differentiation; downregulation of neuron differentiation
Parent terms: is a negative regulation of cell differentiation; is a regulation of neuron differentiation
Regulates: negatively regulates neuron differentiation
Child terms with annotated genes: negative regulation of photoreceptor cell differentiation (12)
Aspect: biological process
Evidence codes: IGI genetic interaction; IMP mutant phenotype

Genes annotated directly (2):
- mir-279 (mir-279 stem loop): involved in, IMP PMID:18309086; IMP PMID:26042831
- mir-996 (mir-996 stem loop): involved in, IGI with mir-279 PMID:26042831

Further genes annotated to more specific terms (12):
- sdk (sidekick)
- RasGAP1 (Ras GTPase activating protein 1)
- cdi (center divider)
- p53 (p53)
- S6kII (Ribosomal protein S6 kinase II)
- ed (echinoid)
- sty (sprouty)
- ttk (tramtrack)
- aop (anterior open)
- alph (alphabet)
- Socs36E (Suppressor of cytokine signaling at 36E)
- sl (small wing)
